Gene list: Malignant neoplasm of retroperitoneum and peritoneum
Species: Homo sapiens
Database: Enrichr library PheWeb 2019
Set type: genes mapped to variants associated with a trait
Resource: http://pheweb.sph.umich.edu/

Genes (13):
EPHA6, GABBR2, JAG1, MEGF11, MIR646HG, MTHFD1L, NUDT12, OSER1, PRKG1, RFPL4B, TMEM178B, XYLT1, ZNF804B
